Compound: PANOBINOSTAT
Species: Homo sapiens
Database: DGIdb

Targets (26):
- HDAC3 (histone deacetylase 3): inhibitor; DTC, GuideToPharmacology, TALC, TdgClinicalTrial
- HDAC11 (histone deacetylase 11): inhibitor; TALC, TdgClinicalTrial
- IDH1 (isocitrate dehydrogenase (NADP(+)) 1): JAX-CKB
- HDAC1 (histone deacetylase 1): inhibitor; CancerCommons, DTC, GuideToPharmacology, TALC, TTD, TdgClinicalTrial
- HDAC10 (histone deacetylase 10): inhibitor; TALC, TdgClinicalTrial
- HDAC4 (histone deacetylase 4): inhibitor; GuideToPharmacology, TALC, TdgClinicalTrial
- HDAC7 (histone deacetylase 7): inhibitor; GuideToPharmacology, TALC, TdgClinicalTrial
- HDAC8 (histone deacetylase 8): inhibitor; GuideToPharmacology, TALC, TdgClinicalTrial
- BAP1 (BRCA1 associated deubiquitinase 1): CIViC
- SIRT2 (sirtuin 2): inhibitor; TALC
- MYCN (MYCN proto-oncogene, bHLH transcription factor): CIViC
- HDAC9 (histone deacetylase 9): inhibitor; CIViC, GuideToPharmacology, TALC, TdgClinicalTrial
- HDAC6 (histone deacetylase 6): inhibitor; DTC, GuideToPharmacology, TALC, TdgClinicalTrial
- HDAC5 (histone deacetylase 5): inhibitor; TALC, TdgClinicalTrial
- BRAF (B-Raf proto-oncogene, serine/threonine kinase): JAX-CKB
- SMARCB1 (SWI/SNF related BAF chromatin remodeling complex subunit B1): CIViC
- SIRT6 (sirtuin 6): inhibitor; TALC
- SIRT1 (sirtuin 1): inhibitor; TALC
- SIRT3 (sirtuin 3): inhibitor; TALC
- ACTL6A (actin like 6A): CIViC
- SIRT7 (sirtuin 7): inhibitor; TALC
- SIRT5 (sirtuin 5): inhibitor; TALC
- CSF1R (colony stimulating factor 1 receptor): CIViC
- KMT2A (lysine methyltransferase 2A): JAX-CKB
- HDAC2 (histone deacetylase 2): inhibitor; DTC, GuideToPharmacology, TALC, TdgClinicalTrial
- SIRT4 (sirtuin 4): inhibitor; TALC
